viable (part 4 of 28)
Candida albicans SC5314, Candida Genome Database phenotype annotations

The ability to grow under standard growth conditions. For S. cerevisiae, this means that visible colonies are formed from single cells on complete glucose medium (YPD) plates at 30 deg C under normal atmospheric conditions.

Identifier: APO:0000113
Parent terms: is a essentiality
Child terms with annotated genes: viable (caspofungin) (8); viable (L-lysine) (1); viable (fluconazole) (1); viable (adenine) (1)
Aspect: observable

Genes whose perturbation gives this phenotype, continued:
- CAALFM_C405640CA (1-(5-phosphoribosyl)-5- ((5-phosphoribosylamino)methylideneamino)imidazole-4-carboxamide isomerase): null, haploid, large-scale survey, synthetic complete medium (SDC), 30 deg PMID:30377286; null, heterozygous diploid, large-scale survey PMID:17604452
- ZTA1: null, haploid, large-scale survey, synthetic complete medium (SDC), 30 deg PMID:30377286; null, homozygous diploid, classical genetics PMID:38032185; null, heterozygous diploid, large-scale survey PMID:17604452
- ZRT101: null, haploid, large-scale survey, synthetic complete medium (SDC), 30 deg PMID:30377286; null, homozygous diploid, systematic mutation set PMID:20543849; null, heterozygous diploid, large-scale survey PMID:17604452
- CAALFM_C603040CA: null, heterozygous diploid, large-scale survey PMID:17604452; null, haploid, large-scale survey, synthetic complete medium (SDC), 30 deg PMID:30377286
- RPL4B: null, heterozygous diploid, large-scale survey PMID:17604452
- CAALFM_C400330CA: null, haploid, large-scale survey, synthetic complete medium (SDC), 30 deg PMID:30377286
- SPC19 (Spc19p): null, heterozygous diploid, large-scale survey PMID:17604452
- CAALFM_CR07820WA: null, haploid, large-scale survey, synthetic complete medium (SDC), 30 deg PMID:30377286; null, heterozygous diploid, large-scale survey PMID:17604452
- NAA25: null, haploid, large-scale survey, synthetic complete medium (SDC), 30 deg PMID:30377286
- CAALFM_C210820CA: null, haploid, large-scale survey, synthetic complete medium (SDC), 30 deg PMID:30377286; null, homozygous diploid, systematic mutation set PMID:14663094
- CAALFM_C303690WA: null, homozygous diploid, systematic mutation set PMID:14663094; null, haploid, large-scale survey, synthetic complete medium (SDC), 30 deg PMID:30377286
- CAALFM_CR03690WA: null, haploid, large-scale survey, synthetic complete medium (SDC), 30 deg PMID:30377286; null, heterozygous diploid, large-scale survey PMID:17604452
- CAALFM_C704200CA: null, haploid, large-scale survey, synthetic complete medium (SDC), 30 deg PMID:30377286
- CAALFM_C200540WA: null, heterozygous diploid, large-scale survey PMID:17604452; null, haploid, large-scale survey, synthetic complete medium (SDC), 30 deg PMID:30377286
- CAALFM_C503300CA: null, haploid, large-scale survey, synthetic complete medium (SDC), 30 deg PMID:30377286
- CAALFM_C209800CA: null, haploid, large-scale survey, synthetic complete medium (SDC), 30 deg PMID:30377286
- CAALFM_C306270CA: null, haploid, large-scale survey, synthetic complete medium (SDC), 30 deg PMID:30377286
- PHO89 (Pho89p): null, haploid, large-scale survey, synthetic complete medium (SDC), 30 deg PMID:30377286; null, heterozygous diploid, large-scale survey PMID:17604452
- CAALFM_CR01570WA: null, heterozygous diploid, large-scale survey PMID:17604452; null, haploid, large-scale survey, synthetic complete medium (SDC), 30 deg PMID:30377286; repressible, homozygous diploid, large-scale survey, under repressive conditions PMID:34764269
- ARP3: null, heterozygous diploid, large-scale survey PMID:17604452
- HGT1: null, homozygous diploid, classical genetics PMID:21844307; null, heterozygous diploid, large-scale survey PMID:17604452; null, haploid, large-scale survey, synthetic complete medium (SDC), 30 deg PMID:30377286
- RER2: null, heterozygous diploid, large-scale survey PMID:17604452
- LYS22: null, heterozygous diploid, large-scale survey PMID:17604452; null, homozygous diploid, classical genetics PMID:20571912; null, haploid, large-scale survey, synthetic complete medium (SDC), 30 deg PMID:30377286
- CAALFM_C208620WA: null, heterozygous diploid, large-scale survey PMID:17604452; null, homozygous diploid, systematic mutation set PMID:20543849; null, haploid, large-scale survey, synthetic complete medium (SDC), 30 deg PMID:30377286
- MP65 (putative family 17 glucosidase): null, homozygous diploid, classical genetics PMID:17217426; null, haploid, large-scale survey, synthetic complete medium (SDC), 30 deg PMID:30377286; null, homozygous diploid, classical genetics PMID:21414038
- CAALFM_C602660CA: null, haploid, large-scale survey, synthetic complete medium (SDC), 30 deg PMID:30377286; null, heterozygous diploid, large-scale survey PMID:17604452
- CAALFM_C703260CA: null, homozygous diploid, systematic mutation set PMID:20543849; null, heterozygous diploid, large-scale survey PMID:17604452; null, haploid, large-scale survey, synthetic complete medium (SDC), 30 deg PMID:30377286
- CAALFM_C109340CA: null, haploid, large-scale survey, synthetic complete medium (SDC), 30 deg PMID:30377286; null, homozygous diploid, classical genetics PMID:31239372
- FCY23: null, haploid, large-scale survey, synthetic complete medium (SDC), 30 deg PMID:30377286; null, heterozygous diploid, large-scale survey PMID:17604452
- CAALFM_C105490CA (uncharacterized protein): null, haploid, large-scale survey, synthetic complete medium (SDC), 30 deg PMID:30377286
- CAALFM_C307030CA: null, haploid, large-scale survey, synthetic complete medium (SDC), 30 deg PMID:30377286
- CAT1: null, heterozygous diploid, classical genetics PMID:18791036; null, homozygous diploid, classical genetics PMID:9573075; null, heterozygous diploid, classical genetics PMID:12906099; 3 more
- PRI2: null, heterozygous diploid, large-scale survey PMID:17604452
- CAALFM_C207430CA (trifunctional uridine nucleosidase/nicotinamide riboside hydrolase/nicotinic acid riboside hydrolase): null, haploid, large-scale survey, synthetic complete medium (SDC), 30 deg PMID:30377286; null, heterozygous diploid, large-scale survey PMID:17604452
- CAALFM_CR00530WA: null, haploid, large-scale survey, synthetic complete medium (SDC), 30 deg PMID:30377286
- PHR3: null, homozygous diploid, classical genetics PMID:17257864; null, haploid, large-scale survey, synthetic complete medium (SDC), 30 deg PMID:30377286
- CAALFM_C400470CA: null, heterozygous diploid, large-scale survey PMID:17604452; null, haploid, large-scale survey, synthetic complete medium (SDC), 30 deg PMID:30377286
- OBPA: null, haploid, large-scale survey, synthetic complete medium (SDC), 30 deg PMID:30377286; null, heterozygous diploid, large-scale survey PMID:17604452
- AQY1: null, homozygous diploid, classical genetics PMID:11746601; null, haploid, large-scale survey, synthetic complete medium (SDC), 30 deg PMID:30377286; null, heterozygous diploid, large-scale survey PMID:17604452
- CAALFM_CR05880WA: null, haploid, large-scale survey, synthetic complete medium (SDC), 30 deg PMID:30377286
- CAALFM_C208510WA: null, haploid, large-scale survey, synthetic complete medium (SDC), 30 deg PMID:30377286
- CAALFM_C603960WA: null, heterozygous diploid, large-scale survey PMID:17604452; null, haploid, large-scale survey, synthetic complete medium (SDC), 30 deg PMID:30377286
- TKL1: null, heterozygous diploid, large-scale survey PMID:17604452
- LPD1: null, heterozygous diploid, large-scale survey PMID:17604452; null, homozygous diploid, classical genetics PMID:20601046
- SCW11: null, haploid, large-scale survey, synthetic complete medium (SDC), 30 deg PMID:30377286
- DAO2: null, haploid, large-scale survey, synthetic complete medium (SDC), 30 deg PMID:30377286; null, heterozygous diploid, large-scale survey PMID:17604452
- CAALFM_C303070WA: null, haploid, large-scale survey, synthetic complete medium (SDC), 30 deg PMID:30377286; null, heterozygous diploid, large-scale survey PMID:17604452
- CAALFM_C702780WA: null, heterozygous diploid, large-scale survey PMID:17604452
- CAALFM_C404970CA: null, haploid, large-scale survey, synthetic complete medium (SDC), 30 deg PMID:30377286
- RAS1: dominant negative, heterozygous diploid, classical genetics PMID:10515923; overexpression, homozygous diploid, classical genetics PMID:10515923; activation, heterozygous diploid, classical genetics PMID:10515923; 7 more
- CAALFM_C402660WA: null, haploid, large-scale survey, synthetic complete medium (SDC), 30 deg PMID:30377286; null, homozygous diploid, systematic mutation set PMID:14663094; null, heterozygous diploid, large-scale survey PMID:17604452
- FAV1: null, haploid, large-scale survey, synthetic complete medium (SDC), 30 deg PMID:30377286
- GPT1: null, heterozygous diploid, large-scale survey PMID:17604452; null, haploid, large-scale survey, synthetic complete medium (SDC), 30 deg PMID:30377286
- CAALFM_C202150CA: null, heterozygous diploid, large-scale survey PMID:17604452
- CAALFM_C305160CA: null, heterozygous diploid, large-scale survey PMID:17604452
- CAALFM_C111370CA: null, haploid, large-scale survey, synthetic complete medium (SDC), 30 deg PMID:30377286
- DOS2: null, haploid, large-scale survey, synthetic complete medium (SDC), 30 deg PMID:30377286
- CWR1: null, homozygous diploid, systematic mutation set PMID:14663094; null, haploid, large-scale survey, synthetic complete medium (SDC), 30 deg PMID:30377286; null, homozygous diploid, classical genetics PMID:39611854
- CAALFM_C602180WA: null, haploid, large-scale survey, synthetic complete medium (SDC), 30 deg PMID:30377286; null, heterozygous diploid, large-scale survey PMID:17604452
- VPS20: null, heterozygous diploid, large-scale survey PMID:17604452; null, homozygous diploid, classical genetics PMID:20581294
- PEX12: null, haploid, large-scale survey, synthetic complete medium (SDC), 30 deg PMID:30377286
- CAALFM_C306730WA: null, heterozygous diploid, large-scale survey PMID:17604452; null, haploid, large-scale survey, synthetic complete medium (SDC), 30 deg PMID:30377286
- ZCF14: null, homozygous diploid, systematic mutation set PMID:15964282; null, homozygous diploid, systematic mutation set PMID:19463063; null, haploid, large-scale survey, synthetic complete medium (SDC), 30 deg PMID:30377286
- CAALFM_C200790CA: null, heterozygous diploid, large-scale survey PMID:17604452; null, haploid, large-scale survey, synthetic complete medium (SDC), 30 deg PMID:30377286
- PGA32 (Pga32p): null, homozygous diploid, classical genetics PMID:18765290; null, homozygous diploid, systematic mutation set PMID:20543849; null, haploid, large-scale survey, synthetic complete medium (SDC), 30 deg PMID:30377286; 1 more
- CAALFM_C304620CA: null, haploid, large-scale survey, synthetic complete medium (SDC), 30 deg PMID:30377286
- CAALFM_CR06780WA (uncharacterized protein): null, haploid, large-scale survey, synthetic complete medium (SDC), 30 deg PMID:30377286
- PHO86: null, haploid, large-scale survey, synthetic complete medium (SDC), 30 deg PMID:30377286
- LAT1: null, haploid, large-scale survey, synthetic complete medium (SDC), 30 deg PMID:30377286; null, heterozygous diploid, large-scale survey PMID:17604452
- DAL7: null, haploid, large-scale survey, synthetic complete medium (SDC), 30 deg PMID:30377286; null, heterozygous diploid, large-scale survey PMID:17604452; null, homozygous diploid, systematic mutation set PMID:14663094
- CAALFM_C701380WA: null, haploid, large-scale survey, synthetic complete medium (SDC), 30 deg PMID:30377286
- PAM18: null, heterozygous diploid, large-scale survey PMID:17604452
- CAALFM_C405250WA: null, haploid, large-scale survey, synthetic complete medium (SDC), 30 deg PMID:30377286; repressible, homozygous diploid, large-scale survey, under repressive conditions PMID:34764269
- CAALFM_C702560WA: null, haploid, large-scale survey, synthetic complete medium (SDC), 30 deg PMID:30377286
- CAALFM_CR02940CA: null, heterozygous diploid, large-scale survey PMID:17604452; null, haploid, large-scale survey, synthetic complete medium (SDC), 30 deg PMID:30377286
- CAALFM_C406670WA: null, haploid, large-scale survey, synthetic complete medium (SDC), 30 deg PMID:30377286
- RIM4: null, haploid, large-scale survey, synthetic complete medium (SDC), 30 deg PMID:30377286
- PIKALPHA: null, homozygous diploid, classical genetics PMID:26124136; null, homozygous diploid, systematic mutation set PMID:20543849
- DCK2: null, homozygous diploid, systematic mutation set PMID:20543849; null, haploid, large-scale survey, synthetic complete medium (SDC), 30 deg PMID:30377286; null, heterozygous diploid, large-scale survey PMID:17604452; 2 more
- CAALFM_CR02270CA: null, haploid, large-scale survey, synthetic complete medium (SDC), 30 deg PMID:30377286
- CAALFM_C107570CA: null, haploid, large-scale survey, synthetic complete medium (SDC), 30 deg PMID:30377286
- KIC1: repressible, homozygous diploid, large-scale survey, under repressive conditions PMID:34764269; null, heterozygous diploid, classical genetics, URA3-blaster technique PMID:18843050; null, homozygous diploid, classical genetics, URA3-blaster technique PMID:18843050; 1 more
- MID1: null, homozygous diploid, classical genetics PMID:21457451; null, homozygous diploid, classical genetics PMID:18765290; null, homozygous diploid, classical genetics PMID:17275302; 3 more
- CAALFM_CR09310WA: null, haploid, large-scale survey, synthetic complete medium (SDC), 30 deg PMID:30377286
- TOR1: null, heterozygous diploid, classical genetics PMID:11600372; repressible, homozygous diploid, large-scale survey, under repressive conditions PMID:34764269
- CAALFM_C110200CA: null, haploid, large-scale survey, synthetic complete medium (SDC), 30 deg PMID:30377286; null, homozygous diploid, classical genetics PMID:41378910; null, heterozygous diploid, large-scale survey PMID:17604452
- MAK5: null, heterozygous diploid, large-scale survey PMID:17604452
- SSH1: null, haploid, large-scale survey, synthetic complete medium (SDC), 30 deg PMID:30377286; null, heterozygous diploid, large-scale survey PMID:17604452
- CAALFM_C114050CA: null, haploid, large-scale survey, synthetic complete medium (SDC), 30 deg PMID:30377286
- CAALFM_C301790CA: null, haploid, large-scale survey, synthetic complete medium (SDC), 30 deg PMID:30377286; null, heterozygous diploid, large-scale survey PMID:17604452
- CAALFM_C502390CA (uncharacterized protein): null, haploid, large-scale survey, synthetic complete medium (SDC), 30 deg PMID:30377286
- TAF145: null, heterozygous diploid, large-scale survey PMID:17604452
- CAALFM_C402080WA: null, haploid, large-scale survey, synthetic complete medium (SDC), 30 deg PMID:30377286; null, heterozygous diploid, large-scale survey PMID:17604452
- TSR2: null, haploid, large-scale survey, synthetic complete medium (SDC), 30 deg PMID:30377286; null, heterozygous diploid, large-scale survey PMID:17604452
- MDH1-3: null, heterozygous diploid, large-scale survey; null, haploid, large-scale survey, synthetic complete medium (SDC), 30 deg PMID:30377286; null, homozygous diploid, classical genetics PMID:40497710
- AGT1: null, haploid, large-scale survey, synthetic complete medium (SDC), 30 deg PMID:30377286; null, heterozygous diploid, large-scale survey PMID:17604452; null, homozygous diploid, classical genetics PMID:32788384
- RIC1: null, haploid, large-scale survey, synthetic complete medium (SDC), 30 deg PMID:30377286; null, homozygous diploid, systematic mutation set PMID:14663094
- CAALFM_C106670WA: null, haploid, large-scale survey, synthetic complete medium (SDC), 30 deg PMID:30377286
- PRO1: null, heterozygous diploid, large-scale survey PMID:17604452; null, haploid, large-scale survey, synthetic complete medium (SDC), 30 deg PMID:30377286
- PGA25: null, heterozygous diploid, large-scale survey PMID:17604452; repressible, homozygous diploid, large-scale survey, under repressive conditions PMID:34764269
- CAALFM_C404270WA: null, haploid, large-scale survey, synthetic complete medium (SDC), 30 deg PMID:30377286; null, heterozygous diploid, large-scale survey PMID:17604452
- JEN2: null, homozygous diploid, classical genetics PMID:19968788; null, haploid, large-scale survey, synthetic complete medium (SDC), 30 deg PMID:30377286; null, heterozygous diploid, large-scale survey PMID:17604452
- SLA2: null, haploid, large-scale survey, synthetic complete medium (SDC), 30 deg PMID:30377286; repressible, homozygous diploid, large-scale survey, under repressive conditions PMID:34764269; null, homozygous diploid, systematic mutation set PMID:14663094; 4 more
- CAALFM_C400390WA: null, haploid, large-scale survey, synthetic complete medium (SDC), 30 deg PMID:30377286
- SMT3: null, homozygous diploid, classical genetics PMID:21209325; null, haploid, large-scale survey, synthetic complete medium (SDC), 30 deg PMID:30377286; null, heterozygous diploid, large-scale survey PMID:17604452
- CWC25: repressible, homozygous diploid, large-scale survey, under repressive conditions PMID:34764269; repressible, heterozygous diploid, large-scale survey PMID:38980041
- MRV8 (Mrv8p): null, haploid, large-scale survey, synthetic complete medium (SDC), 30 deg PMID:30377286; null, homozygous diploid, classical genetics PMID:24610660; null, homozygous diploid, classical genetics PMID:24281718
- CAALFM_C703890CA: null, haploid, large-scale survey, synthetic complete medium (SDC), 30 deg PMID:30377286
- CAALFM_C405180CA: null, haploid, large-scale survey, synthetic complete medium (SDC), 30 deg PMID:30377286; repressible, homozygous diploid, large-scale survey, under repressive conditions PMID:34764269
- NGS1: null, homozygous diploid, systematic mutation set PMID:20543849; null, haploid, large-scale survey, synthetic complete medium (SDC), 30 deg PMID:30377286; null, homozygous diploid, classical genetics PMID:37365160; 1 more
- PGA30: null, haploid, large-scale survey, synthetic complete medium (SDC), 30 deg PMID:30377286; null, homozygous diploid, classical genetics PMID:18765290; repressible, homozygous diploid, large-scale survey, under repressive conditions PMID:34764269
- CAALFM_C400410WA: null, haploid, large-scale survey, synthetic complete medium (SDC), 30 deg PMID:30377286
- CAALFM_C107130CA (uncharacterized protein): null, haploid, large-scale survey, synthetic complete medium (SDC), 30 deg PMID:30377286
- CAALFM_CR08000CA: null, haploid, large-scale survey, synthetic complete medium (SDC), 30 deg PMID:30377286
- CFL4: null, haploid, large-scale survey, synthetic complete medium (SDC), 30 deg PMID:30377286
- CAALFM_C200890WA: null, haploid, large-scale survey, synthetic complete medium (SDC), 30 deg PMID:30377286
- GCS1: null, homozygous diploid, classical genetics PMID:14706824; null, homozygous diploid, classical genetics PMID:20966090
- KNS1: repressible, homozygous diploid, large-scale survey, under repressive conditions PMID:34764269; null, haploid, large-scale survey, synthetic complete medium (SDC), 30 deg PMID:30377286; null, heterozygous diploid, large-scale survey PMID:17604452; 1 more
- QCR2: null, heterozygous diploid, large-scale survey PMID:17604452
- TRY6: repressible, homozygous diploid, large-scale survey, under repressive conditions PMID:34764269; null, homozygous diploid, classical genetics, insertion mutant, independent SN152 deletion mutant strain also tested PMID:22359502; null, haploid, large-scale survey, synthetic complete medium (SDC), 30 deg PMID:30377286
- CAALFM_C102160WA: null, heterozygous diploid, large-scale survey PMID:17604452
- CAALFM_C104580CA: null, haploid, large-scale survey, synthetic complete medium (SDC), 30 deg PMID:30377286
- RFG1 (HMG domain-containing transcriptional repressor): null, haploid, large-scale survey, synthetic complete medium (SDC), 30 deg PMID:30377286; repressible, homozygous diploid, large-scale survey, under repressive conditions PMID:34764269; null, homozygous diploid, systematic mutation set PMID:20543849; 5 more
- CAALFM_C504790CA: null, haploid, large-scale survey, synthetic complete medium (SDC), 30 deg PMID:30377286
- CAALFM_C210850CA: null, haploid, large-scale survey, synthetic complete medium (SDC), 30 deg PMID:30377286
- TSA1: null, heterozygous diploid, large-scale survey PMID:17604452; null, heterozygous diploid, classical genetics PMID:16102003; null, homozygous diploid, classical genetics PMID:18791036; 1 more
- CAALFM_C205510CA: null, heterozygous diploid, large-scale survey PMID:17604452; null, haploid, large-scale survey, synthetic complete medium (SDC), 30 deg PMID:30377286
- PRE9: null, haploid, large-scale survey, synthetic complete medium (SDC), 30 deg PMID:30377286; repressible, homozygous diploid, large-scale survey, under repressive conditions PMID:34764269; null, heterozygous diploid, large-scale survey PMID:17604452
- CAALFM_C112580WA: null, haploid, large-scale survey, synthetic complete medium (SDC), 30 deg PMID:30377286; null, heterozygous diploid, large-scale survey PMID:17604452
- PXP2: null, heterozygous diploid, large-scale survey PMID:17604452; null, haploid, large-scale survey, synthetic complete medium (SDC), 30 deg PMID:30377286
- AAP1: null, heterozygous diploid, large-scale survey PMID:17604452; null, haploid, large-scale survey, synthetic complete medium (SDC), 30 deg PMID:30377286
- CAALFM_C100510WA: null, heterozygous diploid, large-scale survey PMID:17604452
- CAALFM_C210170CA (uncharacterized protein): null, haploid, large-scale survey, synthetic complete medium (SDC), 30 deg PMID:30377286
- CAALFM_C113030CA: null, heterozygous diploid, large-scale survey PMID:17604452
- HTA2: repressible, homozygous diploid, large-scale survey, under repressive conditions PMID:34764269; null, heterozygous diploid, large-scale survey PMID:17604452
- CAALFM_C600900CA: null, haploid, large-scale survey, synthetic complete medium (SDC), 30 deg PMID:30377286
- YPT53: repressible, homozygous diploid, large-scale survey, under repressive conditions PMID:34764269; null, haploid, large-scale survey, synthetic complete medium (SDC), 30 deg PMID:30377286; null, homozygous diploid, classical genetics PMID:23709183; 1 more
- CAALFM_CR07230WA (uncharacterized protein): null, haploid, large-scale survey, synthetic complete medium (SDC), 30 deg PMID:30377286
- ATP20: repressible, homozygous diploid, large-scale survey, under repressive conditions PMID:34764269; null, haploid, large-scale survey, synthetic complete medium (SDC), 30 deg PMID:30377286
- CAALFM_C200590WA: repressible, homozygous diploid, large-scale survey, under repressive conditions PMID:34764269
- CAALFM_C600700CA: null, haploid, large-scale survey, synthetic complete medium (SDC), 30 deg PMID:30377286
- CAALFM_C302690CA: repressible, homozygous diploid, large-scale survey, under repressive conditions PMID:34764269; null, heterozygous diploid, large-scale survey PMID:17604452
- CAALFM_C206650CA: repressible, homozygous diploid, large-scale survey, under repressive conditions PMID:34764269
- NAG1: null, homozygous diploid, systematic mutation set PMID:20543849; null, homozygous diploid, classical genetics PMID:11298769; null, haploid, large-scale survey, synthetic complete medium (SDC), 30 deg PMID:30377286
- NUC2: null, heterozygous diploid, large-scale survey PMID:17604452; null, haploid, large-scale survey, synthetic complete medium (SDC), 30 deg PMID:30377286
- COR1: null, homozygous diploid, classical genetics PMID:36923588; null, heterozygous diploid, large-scale survey PMID:17604452
- DUR1,2: null, homozygous diploid, classical genetics PMID:19188358; null, heterozygous diploid, large-scale survey PMID:17604452; null, haploid, large-scale survey, synthetic complete medium (SDC), 30 deg PMID:30377286
- CAALFM_C307650CA: null, haploid, large-scale survey, synthetic complete medium (SDC), 30 deg PMID:30377286
- CAALFM_C202220CA: null, haploid, large-scale survey, synthetic complete medium (SDC), 30 deg PMID:30377286; null, homozygous diploid, classical genetics PMID:29726301
- PRP45: null, haploid, large-scale survey, synthetic complete medium (SDC), 30 deg PMID:30377286; null, heterozygous diploid, large-scale survey PMID:17604452
- CAALFM_CR07850WA (uncharacterized protein): null, haploid, large-scale survey, synthetic complete medium (SDC), 30 deg PMID:30377286
- BOI2: null, homozygous diploid, classical genetics PMID:20402797; null, heterozygous diploid, large-scale survey PMID:17604452; null, haploid, large-scale survey, synthetic complete medium (SDC), 30 deg PMID:30377286
- CAALFM_CR05860WA: null, haploid, large-scale survey, synthetic complete medium (SDC), 30 deg PMID:30377286
- CAALFM_CR06450WA: null, heterozygous diploid, large-scale survey PMID:17604452
- CAALFM_C205400WA: null, haploid, large-scale survey, synthetic complete medium (SDC), 30 deg PMID:30377286
- CAALFM_C603620CA: null, heterozygous diploid, large-scale survey PMID:17604452; null, haploid, large-scale survey, synthetic complete medium (SDC), 30 deg PMID:30377286
- MSK1: null, heterozygous diploid, large-scale survey PMID:17604452
- SAS3: null, haploid, large-scale survey, synthetic complete medium (SDC), 30 deg PMID:30377286
- SRP101: null, heterozygous diploid, large-scale survey PMID:17604452
- CAALFM_C100660CA: null, heterozygous diploid, large-scale survey PMID:17604452
- PEX11: null, haploid, large-scale survey, synthetic complete medium (SDC), 30 deg PMID:30377286
- GPC1: null, haploid, large-scale survey, synthetic complete medium (SDC), 30 deg PMID:30377286; null, homozygous diploid, classical genetics PMID:22438810; null, heterozygous diploid, large-scale survey PMID:17604452
- DPP3: null, heterozygous diploid, large-scale survey PMID:17604452; null, haploid, large-scale survey, synthetic complete medium (SDC), 30 deg PMID:30377286; null, homozygous diploid, classical genetics PMID:17283095; 1 more
- MNN46: null, haploid, large-scale survey, synthetic complete medium (SDC), 30 deg PMID:30377286
- CAALFM_CR06570CA: null, haploid, large-scale survey, synthetic complete medium (SDC), 30 deg PMID:30377286
- TCA17: null, homozygous diploid, classical genetics PMID:37222596
- GPD1: null, haploid, large-scale survey, synthetic complete medium (SDC), 30 deg PMID:30377286
- C5_00410W_A: repressible, homozygous diploid, large-scale survey, under repressive conditions PMID:34764269
- CAALFM_C114480WA: null, haploid, large-scale survey, synthetic complete medium (SDC), 30 deg PMID:30377286
- PET9: null, heterozygous diploid, large-scale survey PMID:17604452
- NSP1: null, heterozygous diploid, large-scale survey PMID:17604452
- CAALFM_C602620CA: null, haploid, large-scale survey, synthetic complete medium (SDC), 30 deg PMID:30377286; null, heterozygous diploid, large-scale survey PMID:17604452
- HHO1: null, haploid, large-scale survey, synthetic complete medium (SDC), 30 deg PMID:30377286
- CAALFM_C500760WA: null, heterozygous diploid, large-scale survey PMID:17604452; null, haploid, large-scale survey, synthetic complete medium (SDC), 30 deg PMID:30377286
- SLD5: null, heterozygous diploid, large-scale survey PMID:17604452
- CAALFM_CR07840CA: null, haploid, large-scale survey, synthetic complete medium (SDC), 30 deg PMID:30377286
- CAALFM_C303830WA: null, haploid, large-scale survey, synthetic complete medium (SDC), 30 deg PMID:30377286; null, heterozygous diploid, large-scale survey PMID:17604452
- AAF1: null, homozygous diploid, classical genetics PMID:10377090; null, homozygous diploid, systematic mutation set PMID:20543849; null, haploid, large-scale survey, synthetic complete medium (SDC), 30 deg PMID:30377286; 2 more
- ECE1: null, heterozygous diploid, classical genetics PMID:8349105; null, haploid, large-scale survey, synthetic complete medium (SDC), 30 deg PMID:30377286; null, homozygous diploid, systematic mutation set PMID:20543849; 2 more
- CAALFM_C304970CA: null, haploid, large-scale survey, synthetic complete medium (SDC), 30 deg PMID:30377286; repressible, homozygous diploid, large-scale survey, under repressive conditions PMID:34764269; null, heterozygous diploid, large-scale survey PMID:17604452
- CAALFM_C703980WA: null, haploid, large-scale survey, synthetic complete medium (SDC), 30 deg PMID:30377286
- CAALFM_C502210WA: null, haploid, large-scale survey, synthetic complete medium (SDC), 30 deg PMID:30377286
- MDH1: null, homozygous diploid, classical genetics PMID:40497710
- VID27: null, heterozygous diploid, classical genetics, heterozygous transposon insertion PMID:12773383; null, heterozygous diploid, large-scale survey PMID:17604452; null, homozygous diploid, systematic mutation set PMID:20543849; 1 more
- CAALFM_CR06170WA: null, haploid, large-scale survey, synthetic complete medium (SDC), 30 deg PMID:30377286; null, homozygous diploid, classical genetics PMID:22438810
- HEM2: null, heterozygous diploid, large-scale survey PMID:17604452
- CAALFM_CR00990WA: null, heterozygous diploid, large-scale survey PMID:17604452
- CAALFM_CR06430WA: null, haploid, large-scale survey, synthetic complete medium (SDC), 30 deg PMID:30377286
- CAALFM_C400530CA: null, haploid, large-scale survey, synthetic complete medium (SDC), 30 deg PMID:30377286; null, homozygous diploid, systematic mutation set PMID:20543849
- CAALFM_C700330CA: null, heterozygous diploid, large-scale survey PMID:17604452
- GPI2: null, heterozygous diploid, large-scale survey PMID:17604452
- MTW1: repressible, homozygous diploid, large-scale survey, under repressive conditions PMID:34764269
- SAP190: null, haploid, large-scale survey, synthetic complete medium (SDC), 30 deg PMID:30377286; null, homozygous diploid, classical genetics PMID:31921090
- OPT2: null, haploid, large-scale survey, synthetic complete medium (SDC), 30 deg PMID:30377286
- HTB1: null, heterozygous diploid, large-scale survey PMID:17604452
- RPC19: null, heterozygous diploid, large-scale survey PMID:17604452
- SFH5: null, haploid, large-scale survey, synthetic complete medium (SDC), 30 deg PMID:30377286; null, heterozygous diploid, large-scale survey PMID:17604452
- CAALFM_C602640CA: null, haploid, large-scale survey, synthetic complete medium (SDC), 30 deg PMID:30377286; null, heterozygous diploid, large-scale survey PMID:17604452
- NNF1: null, heterozygous diploid, large-scale survey PMID:17604452
- CAALFM_C305450CA: null, haploid, large-scale survey, synthetic complete medium (SDC), 30 deg PMID:30377286
- PLB5: null, heterozygous diploid, large-scale survey PMID:17604452; null, haploid, large-scale survey, synthetic complete medium (SDC), 30 deg PMID:30377286; null, homozygous diploid, classical genetics PMID:16759910
- LIP7: null, haploid, large-scale survey, synthetic complete medium (SDC), 30 deg PMID:30377286; null, heterozygous diploid, large-scale survey PMID:17604452; null, homozygous diploid, systematic mutation set PMID:20543849
- TRY4: null, heterozygous diploid, large-scale survey PMID:17604452; repressible, homozygous diploid, large-scale survey, under repressive conditions PMID:34764269; null, homozygous diploid, classical genetics, insertion mutant, independent SN152 deletion mutant strain also tested PMID:22359502; 3 more
